Organism: Homo sapiens
Source: MSigDB 2026.2.Hs, GO biological process

Members (14):
MTHFS, SFXN1, SHMT2, TYMS, ALDH1L1, ALDH1L2, MTHFD1, MTHFD1L, MTHFD2L, GNMT, MTHFR, MTHFD2, SHMT1, SFXN3

Gene list: GOBP_ONE_CARBON_METABOLIC_PROCESS
one-carbon metabolic process
Exact source: GO:0006730
